Organism: Homo sapiens
Source: miEAA, GO Annotations indirect mature

microRNAs (1):
- hsa-miR-145-5p

microRNA set: ATP diphosphatase activity (GO:0047693)
